U1 snRNP binding
Macaca mulatta, Gene Ontology annotations

Binding to a U1 small nuclear ribonucleoprotein particle.

Identifier: GO:1990446
Parent terms: is a snRNP binding
Aspect: molecular function
Evidence codes: IBA biological aspect of ancestor

Genes annotated directly (2):
- RBM23 (RNA binding motif protein 23): enables, IBA
- RBM39 (RNA binding motif protein 39): enables, IBA
